# PD229920

Organism: Homo sapiens
Source: Probes & Drugs

Targets (6):
- TIMM10 (translocase of inner mitochondrial membrane 10): biochemical pActivity 4.74
- RORC (RAR related orphan receptor C): biochemical pActivity 4.95
- ALDH1A1 (aldehyde dehydrogenase 1 family member A1): biochemical pActivity 4.35
- KMT2A (lysine methyltransferase 2A): biochemical pActivity 4.5
- MAPT (microtubule associated protein tau): biochemical pActivity 4.7
- MEN1 (menin 1): biochemical pActivity 4.5
